Set: ATF3 (part 3 of 3)
Species: Homo sapiens
Database: Harmonizome dataset ENCODE Transcription Factor Targets
Description: activating transcription factor 3. This gene encodes a member of the mammalian activation transcription factor/cAMP responsive element-binding (CREB) protein family of transcription factors. This gene is induced by a variety of signals, including many of those encountered by cancer cells, and is involved in the complex process of cellular stress response. Multiple transcript variants encoding different isoforms have been found for this gene. It is possible that alternative splicing of this gene may be physiologically important in the regulation of target genes. [provided by RefSeq, Apr 2011] (NCBI Entrez Gene Database, 467)
Link: http://www.ncbi.nlm.nih.gov/gene/467
Set type: transcription factor
Association: target gene-transcription factor associations by binding of transcription factor near transcription start site of gene
Measurement: transcription factor DNA-binding by ChIP-seq

Genes, continued:
NFIX, MIR592, CIAO2B, LTN1, AP2S1, TAF1, BRK1, CCT2, MBTPS2, FOSL1, DAAM1, SNHG7, XIST, KCTD5, ACTR1B, PRR19, KLHDC3, C18ORF21, ARHGAP11B, ENDOG, RIN1, C19orf25, ZNF570, DCAF17, MIR3652,
LUC7L3, PCGF5, RALBP1, TRIB1, BLOC1S5-TXNDC5, TAF7, ZNF696, MST1P2, FBXL20, DYNC2LI1, SDR39U1, HERC1, NPM2, MGRN1, APC2, SLC25A33, MIR935, METAP1, WDR4, SLC39A8, MED28, POLD4, MIR4683, NR6A1, BRCA2,
COQ6, CORO2A, MGAT4B, ATP6V0C, TLCD2, FAM13A, MYBL1, CCNO, AGFG1, HECTD2, LHB, NNT, PSMD9, ANXA2, RNF111, LSS, FXN, ZBTB37, MORN2, TSPEAR-AS2, NOSIP, UBALD1, PRDX5, WDR97, RPL10,
CHERP, TPCN1, ZACN, LDAH, AGAP1, JAK2, LRIG2, CARD19, NEK6, SLC19A1, ZBTB47, ZMYND10, MAPKAPK5-AS1, SGF29, SURF1, CLTB, BRDT, LOC283856, CACNB3, SPRY4, WWTR1-AS1, DLX3, CARNMT1, SLC37A4, MIR663B,
RIF1, PDE7A, SIKE1, TRDMT1, CT62, TPRG1L, RPA2, NDUFA11, IRX5, U2SURP, VTN, TSNAXIP1, UBAP2L, CCT6A3P, PVRIG, MIR141, MESP1, ZC3H13, KDM3B, POP7, KIF16B, MIR3618, EPCIP-AS1, ISCA1, S100Z,
ETFA, DIP2A, STAR, SLC26A9, SIK1, WDR89, ESRRA, SHC1, PWP1, GSS, CEP104, CAPNS1, ABCA11P, TCP11L2, UQCC6, RHBDD2, ADIPOR2, RNF138, INTS13, SAGE1, TAF11, LBR, EPPK1, CLBA1, WDR81,
TSNAX, TJP3, WRAP53, MIR4767, VPS13B, PRKAB2, MLLT11, SNORA71E, GRB7, LOC648987, CNOT11, TNFAIP8, MIR3199-2, ATL2, FAM229B, RPAP3, LOC148413, BRAF, FBXO27, MFGE8, PRKAR2B, ISL2, MTCH2, IMMP2L, SERPINB8,
CENPA, CCN5, CAPN2, PEX11B, ISG20L2, FSD1, PKIG, RPL36A-HNRNPH2, ZNF160, ILF2, TKFC, SCAND2P, ESS2, HSPA8, NOL10, NUP98, ULK3, FABP5P3, UCKL1, RAD50, HDAC6, SYT3, SLC26A11, MOCS3, HNRNPA3,
NDRG2, GRSF1, MESD, MBD2, TSKU, POLR2B, OSBPL8, VPS26A, NR4A2, RPL21P28, HYMAI, UBLCP1, MED13, PLBD1, AGTPBP1, ICE1, MLF1, FAM217B, PMPCA, ZGRF1, SOD1, SMG9, TRMO, SNORA17A, PLPP2,
BANF1, COP1, FASN, FBXW5, ZNF787, LONRF3, NDUFC2-KCTD14, IL20RB, SLC33A1, REM2, INO80E, BNIP1, ASL, RAB8A, CFAP221, RHEBL1, PLEKHA8P1, TOMM5, EPC1, FGD6, RABEP1, ECE2, MIR636, SLC39A11, MMGT1,
BRWD1, SSBP2, ALDOA, TRIP12, DGCR8, NAA20, RPS29, NOLC1, SNORA7A, PPWD1, CTBP1-DT, LINC00473, NPRL3, LINC00239, MIR3675, PRR12, WDR70, LAMTOR2, NIP7, PLA2G4C, EZH2, CNGB3, VTRNA2-1, CAP2, RNF32,
TSPAN31, SLC25A37, COPS4, RBCK1, TMEM65, RNF216P1, ATAD5, PSMD14, ULK4, ASNSD1, SLC25A39, METTL15, EPRS1, GALNT11, ARMC8, ZNF687, TOR2A, ZNF524, SNORD33, FNDC8, KLF11, BCL2L2, PPP2R3C, SNORD24, ESYT2,
ANKRD30BL, RAB5B, CANT1, DDX49, IREB2, PDLIM3, C1S, NUP85, CNOT7, DESI2, NR5A2, PIGR, FIBP, UBE2R2, ARPC5L, FAM174A, TNS2, COX6C, PFDN5, ZNF487, MFSD2B, PTDSS1, RSF1, MIR1236, LUZP1,
MTTP, ZNF547, DBF4B, LOC100130691, SNHG29, ZNF260, MAFA, SCN1B, EIF4E2, SLC30A6, KIAA1143, WASHC5, GLA, TXLNG, NIPA2, LRP1, RGS2, IZUMO1, PACRG, EIF2B4, SNIP1, ZNF672, SPPL2A, GALK1, ALG2,
SP2, HDHD3, PPP1R42, CRY2, TFDP1, ZNF789, LYST, KAZALD1, GNAO1-AS1, ZNF823, TMEM94, MGA, UBAC2, TACC3, PCYT1A, COPS6, THAP5, RBM27, PUM1, CDK5RAP3, CDK9, LAPTM4A, DHRS13, PAGR1, TWNK,
SGPL1, NDUFAF3, NDE1, ZBTB49, SAFB, VMP1, DCXR, CNTD1, LOC644189, CD164, RTN4R, MIR3184, FN3K, TBX3, CCR10, COPB2, HOXC9, SDF2L1, MBD6, SSR4, CENPB, CDK13, GDF9, TTC4, SLC4A2,
TMEM238, SYNGR2, NACC1, SEC61A1, CCDC90B, WDHD1, METRNL, ING5, UTP23, DYRK1A, SEC22B, SPHK1, RIMOC1, TMEM126B, BECN1, CISD1, RABGAP1, THADA, NAGLU, MSH2, SEC22A, GAPDH, ISY1-RAB43, KIF9, CPNE2,
ACTR3C, TP53INP2, SPPL3, RPRD1B, CCNL1, REV3L, C1RL-AS1, BAMBI, SLC37A3, BASP1, MRPL18, FUS, STX17, DDX39B, WWC2-AS2, PI4KA, ROBO2, MIR4724, PUS7, TRNT1, MGME1, NHP2, SRP9, PRPF19, ALKBH1,
LMAN2, P2RX6, SIRT6, ZNF322, ORMDL1, PSMB1, LOC642361, PNMA1, YTHDF3, SEC11A, SCAMP4, EPB42, ASB15, UXT, SLC71A2, LARS1, PPP2R2A, MYADM, SYAP1, CCDC61, ARCN1, CATIP, PIM2, LRRC61, EPS15,
LOC100289495, PRCC, CCDC146, LTBP4, ACBD4, EP400P1, ATAD3A, MIR4674, H4C1, CERS6, FCF1, RAD18, TUBB2A, AFF4, TMC7, ZNF775, LOC285847, LRRC58, FOSL2, SGMS1, MTR, RRAGC, PPIL2, ABCC5, ANKS6,
ZNF518A, PTRH2, SLC39A14, COQ8B, EMC1, LRRC8D, PTPN21, ZNF354B, OSGEPL1, LMTK2, RRP7A, TRAPPC6A, COXFA4L2, ZNF782, RPL36AL, WBP2, HIF1AN, POLR3F, MSTO1, CKLF, CHTOP, DHX30, SIPA1, DAZAP1, SUGP1,
PIGF, GOLGA2, DDX1, CHD2, ARG2, CGGBP1, LOC389247, PIP4K2C, GINS1, COL6A1, ZNF667, SH2D3C, FXR2, SPOPL, PIP5K1A, PLCB3, COPS3, XPO7, SCYL3, SLC30A9, CAHM, PARP1, PDCD6IP, LAPTM4B, RPL10A,
NBEAL1, TYMS, HOXC5, CDT1, GNG3, RAC3, LOC654342, CHMP1B, LPCAT3, RPL7A, HAUS4, DNAJB11, DYNLT1, THYN1, GPR176, POC1B, MRC2, CRTC1, IER5, OXNAD1, TNFRSF10B, MTARC2, HDAC2, LPIN2, SGTA,
ENTPD4, EPB41L4B, STRN, SIAH1, CARS1, MAPK7, GPATCH3, MTF2, SAFB2, MOB2, NARF, SNAR-A3, SEH1L, HNRNPD, FAM53A, VDAC3, ZNF133, PLCG2, DPP7, CENPBD1P, PAGE5, LYRM1, TOLLIP, SLC61A1, C1orf220,
IL10RA, MAP3K7, CBX5, HIPK3, GBA1, PICALM, FTH1, ZNF593, WRAP73, PTCD3, TLN1, ANKLE2, RNF168, POLB, CS, LIG1, NR1D2, IFT46, OXTR, TMEM183BP, NUDT16L1, SRRD, IDH3A, SF3B6, YPEL4,
ZMYND8, CNOT10, H3C13, RUSC1-AS1, SNAR-A6, FAM221A, PRKRIP1, ZFYVE28, KIF2A, MROH8, LOC100506083, PRKAG1, CNOT4, SNAR-G1, SRSF2, CFAP251, LSM3, CSTB, ZBTB6, KIF18A, WBP1, ERP29, SNORD83A, ZNF629, ADGRF3,
THNSL1, FLII, FLNC, EXOC8, KIF23, EPN1, SLC26A4, GNAI3, LMNB1, CTDP1, BBC3, JARID2, C8orf44, GGA2, LINC02210, MIR4492, AASDH, AP3M2, LRCH4, HMGN1, ASB6, MYBL2, UBE2Z, HIF1A, LSM10,
EXOSC9, SNHG1, SNORD46, NSMCE4A, HGSNAT, CIBAR1-DT, VPS37A, ALG8, TRMT1L, IKBIP, LRP6, DUSP3, MBOAT1, SLC25A1, TMEM198, USP36, SERTAD3, RAN, HM13, VPS25, NUDT14, PMAIP1, TMEM39A, TMEM169, CCDC137,
NXF1, TGFB2, SNORD1A, RPS20, CAMKMT, POLG2, GPAM, SEC14L1, ZMYM6, FDX2, MIF, UBR2, UBXN6, SLC25A13, PTPN23, EPCAM, PAXBP1, PRICKLE3, HPS6, LMBRD2, AIG1, CFAP410, RCAN1, PANK4, TCTN3,
NRAS, LYRM4, GTPBP2, KIFAP3, ZNF76, ASAP2, CFAP97D1, ZNF567, MRFAP1L1, SEC24A, IDE, GPHRB, MSRA, SPATA7, DNAJB12, H2BC10, SEC61A2, H4C2, ZDHHC8, EEF1B2, SRI, ARL6IP6, TNKS, VGF, TFCP2,
TRIM7, LATS2, TMED4, MIR4678, NFYC, NES, ABRACL, SECISBP2L, NOTCH2NLA, PDP1, HEPH, MIR3939, PEF1, SPAG7, SYT5, SYT13, GNAO1, C18orf32, RNF170, MAZ, LURAP1L, DDX20, SPATS2L, ATXN3, PDPK1,
KDM4C, WTIP, TSLIG3B, LOC100133315, MDH2, NOP10, PSMD1, HSD17B14, BCAP29, LSM14B, IGFLR1, RNU4ATAC, ACAD9, RRP1B, AURKC, KANSL1L, NFKBID, TMEM170B, DPH6, IL17D, ZNHIT2, AFG1L, KRT18, NUAK2, MIDEAS,
DDAH2, CDH1, PLK4, ZEB1-AS1, TNS4, RASAL2, SUGT1P1, ATP6V1C1, TOX4, MRPS34, DHRS4, SNORD50B, RPP14, GRIN1, ALS2, FURIN, KIF14, HNRNPL, LOC100130987, HOMER1, SSC5D, NDUFAF5, ZNF432, ARFIP2, PABIR3,
REXO4, ZNF668, FXR1, CUL7, SLC25A6, GTF2IRD2B, ITGAV, NUP160, TTC19, OST4, ZNG1B, DNAAF11, TMEM203, PIP4P1, MEST, WDR83OS, ZNF174, LEFTY2, LOH12CR2, NIM1K, LHX3, ATG9A, PTPN11, DNASE2, CHD1L,
SNORD47, IBTK, CHCHD3, EIF2B5, IL13RA2, HIRIP3, SHBG, CPED1, PIGO, OXR1, LRRC23, UBE2V1, SPSB2, SCNM1, CERCAM, RPL36A, EIF3K, TMEM170A, ZNF767P, DDI2, VIRMA, TRAPPC8, SUGT1, SWI5, NUDT3,
SDHD, ATP5MK, MTFP1, SRSF3, CDC16, USPL1, MIR557, SNX14, MIR375, HES7, SMARCD2, ZKSCAN1, KIDINS220, SLC39A13, FOXRED2, ELAPOR1, MIR193B, KLF7, SNX16, FCRLA, PER2, DDX23, VTRNA1-1, USP3, CLEC16A,
SPECC1, RPIA, CIPC, ZNF846, MST1, LOC100289361, PHGDH, MED18, MFSD11, OSBP, ZNF367, HAPSTR1, FERRY3, H1-3, PARK7, CSPP1, RAP1GAP, SNORD12, MIR718, TYMP, IL6ST, CZIB, DNAJB14, HOXD10, SEM1,
ZFYVE19, PALD1, MIR4323, FNIP1, ZFYVE27, BUB3, WWP1, CCDC88C, SUZ12P1, GCC1, TXNDC17, NAP1L5, GEMIN7, OGDHL, FOXK2, TSSC4, DYNC2I2, NEDD8, PSME3IP1, RNF44, TMEM140, CD248, ODF2, RUVBL1, LINC00526,
SNRPD1, EZH1, MRM3, AARSD1, PRELID3B, PODXL2, TMX2, ADPRM, CFAP276, PCNX3, PLAUR, KDELR1, YME1L1, TMEM14C, MAST2, DEPDC7, VPS45, DYNLT4, RPL26L1, RPS16, EP400, CYB5R4, MRRF, FBXL2, MYO9B,
RPL39, SKIL, RAB3GAP2, POLR1E, LRRC14, STAM, DDX19B, DDX21, PGPEP1, DCTN6, RNU11, TSFM, ATF2, WASH2P, CNN1, HECA, MCM10, PHF14, ALYREF, RDX, MAFG, SEC23A, TCP11L1, NMNAT3, CD151,
DNAAF1, TMEM64, ARL2, STX16-NPEPL1, FEM1A, CEBPG, SMG7, ODAD1, LAMP1, FIS1, KDSR, ZC3H14, H3C10, RHAG, TIMM17A, ARIH1, TUBB3, SCG2, PLK3, SUGP2, DNLZ, H2AX, ATP6V1B2, RBM4B, ST6GALNAC3,
MIR4750, ZNF770, SCAF1, RAC2, TUBG2, HMOX1, RPUSD2, EIF2D, LOC100128076, PSMD4, MTERF1, HERPUD2, KATNIP, BCKDK, PPAN-P2RY11, VILL, DDX11L10, PLEKHA7, KCTD18, HNRNPLL, EIF2B2, ACSF3, ABTB2, SUDS3, MIR1538,
SH3RF2, EPDR1, CIRBP, PDE6D, PPP4R3B, SLBP, ATP6V1H, LOC728024, RABL3, BIRC3, NDUFS5, RRM1, SLC25A25, CDC7, ADGRD1, TMEM167B, MIR191, PKDCC, ACVR1, RFC2, ZNF595, COA8, FGF7, CBX2, FAM219B,
LOC93622, CEP20, DAZAP2, KPNA3, SENP3, ANXA4, CDK19, ULBP1, ZNHIT1, ANKRD26, ODAD3, IGF2BP3, INO80B, GYPB, H3C2, TAF6L, SNORA3A, H2BC15, CHRNA9, HDDC3, PLS3, VAPB, APOBEC3B, RGMB, PLEKHB2,
RBAK, PTP4A1, SOCS5, DMWD, IFT20, ATG16L1, CACFD1, FKBP5, IL23A, MSI2, DCLRE1A, TRIM52, LONP1, UFL1, ATG3, ZFP36, LRRC47, SOCS4, MLEC, BSCL2, TAF1D, STARD7, BLTP2, SNRPC, ITCH,
INSIG1, CYB5D2, WDR62, ZNF280B, OVCA2, PSMB7, UBE2A, RFK, NDUFB3, ALG5, LYAR, CSAD, QSER1, TSPAN17, TEX22, CAMK1, SCRT1, KBTBD6, LDLR, MRPL23, SETD3, RWDD3, MAPKAPK5, SVBP, ZNF546,
KDM8, ABCA1, RPS3, GALK2, PTPRS, ZNF436-AS1, TMEM214, NRIP3, CCNI, ABCA3, SACK1A, SLC25A31, PCM1, INTS1, VPS41, ZDHHC3, SNORA44, ARF6, FNIP2, CARD16, HUS1, INO80B-WBP1, TONSL, SLC38A10, MRPL14,
CYP3A5, DIABLO, TAF15, AP5M1, WDR7, FMNL3, MRPL22, GPATCH8, PYCR1, IL11, HNRNPF, PHF23, EEF1E1, PUSL1, CLPTM1, CARHSP1, PFN1, SPG21, TSTD2, MRPL53, ARRDC1-AS1, GFUS, FUBP3, ANAPC2, SCLY,
CENPS, ATMIN, RNF24, CPLX2, HSD3B7, POLR2L, HOXB5, VSIG10L, SEPTIN7P2, ARRDC3, RANBP3, GIN1, SLC12A7, DNAJC17, SPDL1, TCERG1, IFRD2, MIR3917, ZNF398, JUP, DNAJB3P, IL5RA, PERP, TMEM42, EFL1,
ZNF426, LINC00111, COQ10A, B3GNT9, CCDC175, UBA6, COMMD3, BORCS7-ASMT, CGB2, ZNF318, MAN2A2, ATF4, ZNF721, AKAP10, DDRGK1, S100A6, ZBED8L, KMT2A, ZNF638, SYCE2, PIF1, CNOT12, FDXR, SNORA10, DHRS1,
DIDO1, MBIP, XYLB, KCNG3, MED26, RBM14, HPCA, MIR759, TARDBP, CTDSP1, FBXO48, LOC100128288, HERPUD1, GBA2, ETV1, LTA4H, PLRG1, IER5L, MPV17L2, IARS1, TXNIP, CAAP1, FIBCD1, VPS37C, PHLPP1,
TEKT4P2, ANKRD13C-DT, MON2, CMPK1, ATF7IP, ZMIZ1, MIR4514, CCS, GPR39, LINC00652, EEF1AKMT3, H2AC4, SNORA84, ZNF235, LINC02381, RBMX2, FTX, TCEA1, CDC5L, ZZZ3, PLAA, ABCA8, SNAR-G2, CALM1, IL27,
TERF2, CEP57, LSM1, FBXO8, TPGS1, ITGA5, NIPSNAP2, IL6, LOC154761, ZNRF3, ARC, RSPH14, PI4K2B, MRPL41, OSBPL1A, MRPL30, RMND1, ZNF764, EIF4A3, SCRN2, GTF2H1, CHMP6, CMAS, MDN1, KIFBP,
SUMF1, ZNF219, INSM2, EMP3, MIR4795, JAK1, RNF7, ZNF586, FAM161A, KIAA0513, ZBTB41, MRPL48, DEPDC1B, NDUFC2, EXOC5, BTBD10, SNX5, AAMDC, DAGLA, EBNA1BP2, RPS27L, HSPH1, CEBPD, GGACT, RPL19,
EPOP, DNAJC27, DHX34, ZNF527, CCDC159, TMEM185B, SIX5, MAP4K5, TCTA, EIF3M, BRWD1-AS1, LTBP2, PCDH12, SERINC1, SNAR-A9, TAF13, PCGF1, LINC00173, PSIP1, DCAF13, ZFTRAF1, DNAAF5, GABRA5, PAK4, NEMP1,
KCTD6, NCOA3, PTK6, ELP2, TRAPPC5, MRPL32, UTP3, TFAP4, SLC25A46, DPCD, SNORD55, GPRASP3, AREL1, ARRB1, SNAR-A10, STK35, PFAS, SNRK, DNAJC13, CIAO3, GNL3L, ING3, EFCAB10, FKBP1A-SDCBP2, DOLPP1,
CEP290, TRIM65, ITGB1BP1, ULK2, G0S2, TUFM, ZNF605, ZNF565, FAM220A, ZDHHC5, CDCA8, TYRO3, ELP6, CAVIN2, DNAJC18, SGSH, SNORD105, TFB2M, UQCRFS1, CAMTA2, ZNF786, LIPC, BORCS7, CD2BP2, BIRC6,
TEDC1, STK26, LRIF1, FASTKD4, FRAT1, NSMCE2, USF1, CAND2, MGST3, B4GALT7, PECR, TNFRSF18, BUD31, ERCC5, NIFK, SNHG20, CEP295, ATP6V0E1, KCTD15, MIR4781, SIRT4, SNORD29, KIAA1328, PAXX, SLC51B,
TCAIM, MPZL1, SNAR-A5, ZFYVE1, OPN3, CCDC59, OR2L13, ATXN2, ZFP64, MIR3912, C8orf33, ARMH1, CCER1, MCRIP2, CCDC127, UNC79, RPL18A, TMEM245, MIR614, JMJD4, RNF126, COX8A, RPS6KA4, SLC71A3P, FITM2,
OAZ3, SETD7, GYG1, KLF13, FOXA3, NUP107, NPL, HACD3, BTG2, ABCA5, DET1, WDR12, PRR11, SMC2, CEP85L, ACTB, PNRC2, TIMM8A, PAPPA, RECQL4, CSNK1G1, PLEKHG4, NCAPD3, MIR4715, NHEJ1,
WNT5B, SELENOF, INTS15, ZNF566, FBXL19, OTUD7B, BTD, MDH1, FAM204A, PXT1, PI4KB, LOC100294362, ANKRD39, SNORD74, DNAJC25, UBXN1, ZBTB10, ATXN1L, MMAB, SHC4, RLIG1, TRA2B, FHIT, TUBA1A, PJA2,
NIT1, ALKBH4, MARS1, KLHL18, CIZ1, FAM177A1, SEC23B, REEP3, LOC100288842, HNRNPA1L2, ALDH3A2, SNAPC3, FHL3, LOC100505795, GET1, WARS1, MIR4252, INPP5K, LAMTOR4, ARID4B, PPME1, NOTUM, DNAJB4, AGBL5, ANXA7,
RHBDD1, TIPRL, SMIM13, ZMAT1, TSACC, RACGAP1, AQP11, LSM14A, POP4, DLL3, MYDGF, HEATR5A, CNPY4, CCDC38, CCNC, AP1S2, LOC153684, MIR3661, SNX11, RBM23, FZD7, IFT38, TADA1, AIM2, ZNF18,
SRSF9, GAD1, TGFB1, MTDH, NAP1L1, SDHAF1, HINT1, ADSS2, REV1, KRT10-AS1, GUF1, DRAP1, TBC1D23, MAP7D1, RPA1, RAD21, FBXL19-AS1, CEP120, EIF2B1, ANKRD37, SPRY1, HLCS, MIR4740, RFXAP, ENDOV,
SUCLG1, SNORA17B, POLR3E, TASP1, PPIL4, WBP2NL, STAMBPL1, TOPBP1, ENGASE, LAMC3, SMARCA4, RHEB, ASAH1, NT5DC3, MIR4273, POLR3B, POLR3A, ZNF664-RFLNA, UTP20, MAP2K7, GPR3, RBPJ, FAM89A, AAGAB, C19orf73,
SLC31A1, AHCYL1, CNTFR, SLC25A45, BCL10, C12orf43, PDF, PPFIBP1, GPN1, ARNT, CACUL1, CCNQ, CLSTN3, TNIK, CYP1B1, RBM34, MIR1915, MAP3K14, MIR3131, TYW5, TMEM209, MAGOHB, EXOSC2, GATC, TUBA4B,
TUBD1, FOXRED1, ALAS1, RAP2B, PPAN, HSCB, GLTPD2, RNASEH2C, STK40, MED22, PCYT2, TLE2, LIN7C, LOC644961, DCK, HSPA9, XPA, ERRFI1, RPL23A, CLHC1, ANKRD31, MBD5, LOC642852, RAPH1, PDIK1L,
COMMD2, TBC1D22A, DNAJC27-AS1, PET100, MBD3, TRAPPC2, EHBP1L1, GIGYF2, LSM12, SNAR-A14, TVP23B, MED16, ZNF607, GIPC1, TGDS, SLC4A1AP, H2BC8, ZNF181, KCNH4, ADIPOR1, CFAP77, MT2A, MAP4, KDM3A, U2AF2,
TSNAX-DISC1, FBXO31, CMTR1, PARN, MKRN1, TMEM59, ZNF143, INTS12, TFIP11, TOR1B, ZNF652, RSL24D1, CST3, MEPCE, AGPAT1, H2AC19, RHBDF2, MUS81, SMAD5, PRKAR1B, PDHX, TYW2, ERMAP, CCNT1, GET4,
CHCHD5, PSMB3, POTEA, SNHG4, SNORD75, HSPA6, KMT2C, NUP62CL, KHSRP, ACTL8, GALNS, KARS1, LIAT1, COPS5, AHSA1, SPATA20, PCGF2, TIMMDC1, CCT6A2P, SLC39A10, CREBL2, MIR1307, UGCG, HSP90B1, SSB,
CREBZF, SNORD101, FAM78A, PRKCA, UBE2L3, COXFA4, CORO7, NUS1, CYTH2, RAB5IF, SFSWAP, TRMT10C, GFER, NIPSNAP3A, TRMT10A, GINS3, BBS1, PHRF1, VTRNA1-2, POGZ, FNTA, UBE3B, PSMD12, BYSL, METTL21A,
CDH15, ELP5, SNTA1, TIPE1, ZNF503-AS2, TMEM175, NPM3, PP2D1, SLFN12, GUSB, RTF2, GPALPP1, ZBTB43, HEYL, MICOS10, CDKN2AIP, MSH4, D2HGDH, ARFRP1, FNTB, MYCBP2, IRAK1, NFKBIA, RIPK2, TMEM9B,
GULP1, NUP188, DNM1, ARID2, SLC19A2, PRKAR1A, SETD6, DCTPP1, CDS1, VPS37B, PRPSAP1, CCDC169-SOHLH2, DCUN1D5, MRPL39, PPP2CB, KIF15, FGG, WDR90, YY1, MRPL21, RBL1, NRBF2, RBP5, TMEM258, BEX1,
BCCIP, IL6R, SPEN-AS1, KIF11, ZNF266, SFXN5, PRKCSH, DMAC1, LOC100129518, FCSK, ITGA2, PRELID1, VPS35L, PVT1, MYC, GLI4, PIGA, DGCR6, ZNF200, RTN2, KDM7A, NOCT, NOL12, RAB1A, LIAS,
LEO1, WIPF2, IFT81, MEF2B, EMC6, C5AR2, LAMP2, USP15, CDK11A, HOXA4, TTI1, POLR3C, PDPR, PLOD3, MACO1, LTV1, GAR1, SUV39H2, ERF, FGF2, CTSA, RAB27A, RDH12, INTS14, MED1,
TOM1L1, LOC284632, XPO1, DNTTIP2, CDC42EP3, ATP2A2, TSLIG3A, PSMD6, TMEM184A, FBXL14, BTBD9, SIL1, METTL14, EIF4G1, PDHA1, NUP155, TFAM, COX7C, MS4A1, NSMCE3, FIRRM, PARPBP, MIR1282, SCO2, TNFRSF12A,
MIR212, PRPF39, AHCTF1, ZNF473, QSOX2, C1orf53, LGALS1, KPNB1, KMT5C, ANKRA2, TNK2, ZNF501, SNX29, PPM1G, POFUT2, AIFM1, CCDC6, SLC66A1, XRCC5, BIRC7, DNAI1, CHRNB4, PHF20, MRPS23, FTSJ3,
MALAT1, THAP10, BTBD19, SNN, CCNH, LRP8, S100A4, ACTC1, RPS2, MRPL43, RRP15, OR2A14, UQCR11, MIR30A, COPZ1, PARD6B, TTC13, MGAT5B, ZDHHC6, RIN2, WDR54, GATD1, TIMP1, GYS1, TAFA4,
ASPNAT, KIF20A, SLC52A3, MAP4K2, RTEL1-TNFRSF6B, CHP1, NOL6, RAVER1, YEATS4, POGLUT2, STAG3L2, SREK1IP1, HINFP, MEIS1, PSME3, JMY, CAMTA1, B9D1, FAM167B, DCPH1, ACOX3, PIGH, ZNF74, H3C1, AMMECR1L,
LOC100289230, ZNF445, ARRB2, NGDN, NR4A3, TIGAR, KRTAP10-6, IFT172, HAT1, CHSY1, RPL18, RPS8, PLXNB3, TARS2, PCNX4, CYP46A1, NSMF, SELENOS, KPNA5, LINGO3, EEPD1, PEX12, FBXO10, CXCL2, MCM4,
EIF4B, DYRK3, LETMD1, IFT74, SYS1-DBNDD2, VPS16, ATR, CHD9, SNX19, CCNE1, MIR19A, SKIC3, MIR3178, HOXC13, WASF2, CAVIN1, SEC11C, TIMM13, PAK1IP1, ATG5, LRRC49, PRRT2, BBIP1, UPF1, SCAF4,
RBM42, CHURC1-FNTB, SPRED1, TM9SF3, SPMIP3, QTRT1, GBP2, SLC44A1, LOC388692, FAM167A, DARS1, IRF2BPL, PKD1, PHYKPL, SEPTIN11, TRMT112, AHCYL2, HSPBAP1, CARMN, TRMT13, TUBE1, DCDC1, FCHO2, RUSC2, RUVBL2,
GPC1, SIGMAR1, MIR148B, ZFAND2B, COTL1, CLPX, CHPT1, CBX6, WIPI1, CENPU, TMEM234, ZNF561, PRPF3, MIR4522, PGP, EIF4E, HSPA5, DIP2B, TXNDC9, SLC27A4, HNRNPDL, MIR7-3, EPG5, NUCB1, TIMM50,
INTS9, CASC3, ARB2A, TDP1, TBX18, COX6B1, CC2D1B, SSH1, JPT1, TYW1B, DUSP4, AZI2, PANK2, MRPL17, C19orf47, SNORD36C, NHLRC3, DTX3, CNPY2, SPCS1, PFDN1, EXO1, CLN5, THUMPD1, MSL2,
EEF2, CFL1, GAB2, U2AF1L4, RALA, MTRNR2L1, LOC100130849, CIRBP-AS1, ATP5PD, MCM3AP-AS1, KLHL15, CATSPERD, INVS, HP1BP3, PRDM10, TK1, PIDD1, DUSP1, ZNF646, CBX8, SCARB2, LOC81691, TCEA2, COPS7A, FASTK,
MIR99B, TEN1, HMGB2, NDUFAF8, LOC100130950, CBFB, MUC1, PSMD11, SHKBP1, RIOK3, NFXL1, PLEKHH3, ARMC7, ZNF77, IZUMO4, XAB2, ZZEF1, TARS3, PTPA, WWC2, PPP2R3B, CFAP107, CASTOR1, METTL8, ARID5A,
DOHH, KLHL30, THAP9, GPR132, ETFB, EIF1B, BACH2, RNASE4, VPS33A, ZDHHC14, VCF1, RALGDS, ZNF746, RAB11B, TNS3, ZNF653, MTHFS, HBS1L, CEP350, MBD4, P4HA1, UQCC2, SMAD5-AS1, TUBA4A, AKAP1,
PGAP2, MRPS27, ELOVL2, POLR1F, GSPT1, MALSU1, LTO1, C8G, TRIP4, CCDC78, NPTN, MIR4449, PC, SDE2, RAB4A, EEF1G, CSKMT, EIF1AX, ZNF239, PNPLA2, TTLL12, EID2B, PRADC1, CCRL2, COA3,
RNF130, ST6GAL2, PGAM5, CELSR3, ACLY, HACL1, LZTS2, LYSMD1, NCOA5, SPICE1, CAB39, MPP3, TXNDC5, DVL2, PIP5KL1, ARHGEF10, YAF2, PAFAH1B2, SMC4, OSER1, PNO1, RBM48, C1orf174, C2CD5, NR3C2,
ORC4, CLCC1, PTCH1, PATZ1, SOCS3, KHDC4, GON7, POLR2I, DHCR7, NMD3, ATP6V1E1, SDF2, ATP1A1, TRMT6, ATE1, SEC23IP, GTSE1, HCN2, BDNF-AS, DXO, SNORD76, ASH1L, HOXC4, POLI, PRPF6,
PLTP, MIR4453HG, SLC10A3, SCRN1, CPT1A, UNC93B1, ANKRD10, MRPL2, CALHM5, MLX, KDM5B, ANKZF1, C1orf52, MATR3, MAST3, ACTR3B, SNX8, STX7, MTRFR, ALG10, PUF60, TIMM10, GPR32, POM121L2, FLACC1,
ANP32B, SLC25A16, QRFP, TOR3A, ZNF883, ZNF276, ACOT9, CBLN1, ZFP92, RPRD2, DNAJC7, MYH16, PLA2G6, TBL1XR1, VMA12, LOC646862, GJD3, RNF139, LOC100506023, FBXO28, TRMT5, MBNL2, CDK10, PELP1, UGGT1,
RTF1, EIF4H, ZCCHC3, RPUSD4, PURB, SNRPF, RRAS, MDH1B, MIR769, NAA50, PNKP, ATF6, GXYLT1, SNX27, C9orf43, LYPD1, ECSIT, AKAP8, PYGO2, AMZ2, SSH2, NAA38, MLH1, PDCD11, ATP5MJ,
PRDX1, KAT2A, OPTN, RLF, MIR425, NLRX1, JAKMIP1, STMP1, GABARAPL1, MEGF9, KMO, KLF6, PDZK1, SH2D5, TNFRSF10D, CCAR1, DGKH, RPAIN, USF2, PTRH1, MTMR9, EFHC1, GPN3, IRGM, SUPT7L,
KLHDC10, TADA2A, CCDC32, H2BC17, PPP4R2, IER2, DDX41, GNPDA2, DCPS, MIR423, POLR1G, MTERF3, PNPLA8, CSAG1, EXOSC3, ANKRD42, PRRC1, ERCC4, CAPRIN1, LENG8, P4HTM, TNFRSF1A, C17orf75, TRNAU1AP, RESF1,
YBX1, NUP153, MED17, SSR1, MIR4262, CCNYL1, MIR1207, NEK2, CHMP4C, SAMHD1, MICOS13, FANCA, KBTBD7, AMDHD1, DENND5B, SNRPD2, GPAA1, NRN1, ST7, ZNF436, MAX, SLTM, KIF3C, CDCA7, KBTBD2,
NFX1, NPAS1, ATP5MG, PTP4A2, KMT5B, MIR210, SNORD32A, URGCP, BABAM1, RNF213, HARS1, PYM1, PRKRA, PDIA4, AKT1S1, DAP3, VDAC2, EXD1, ITFG1, MAK16, AHNAK, NGLY1, TFPT, CNIH4, MRPS26,
PAQR3, FBXO47, XKR9, SLC5A6, MACROH2A1, NPM1, MEIOC, BEX4, RBAK-RBAKDN, MTF1, ABCE1, FAM24B-CUZD1, MIR1539, GOLGA7, ZIC1, GTF3C3, LONRF1, ZCCHC4, TMEM198B, ILK, PPP6R3, C21orf58, BHLHE40, WDR87, RNPS1,
ESR2, SOS1, OXCT1, KLC2, LOC100288069, ATP5MC1, RPS27A, TRAP1, NR2C2AP, FIP1L1, CUL2, UBN1, CYP2S1, NUP54, CRAT, H2BC26, DHX8, SLC9D1, TMEM116, ANO9, CCDC124, RSPRY1, PSMA4, PSMA3-AS1, UTP25,
IMMT, CCN1, LRP3, METTL1, SP3, GALNT6, FLCN, KANSL2, ZCCHC2, CIAPIN1, TUT7, YIPF2, HOXB9, TMEM11, MRPL54, SRFBP1, ZNF669, ZNF184, ESYT1, PCNX1, ERCC6L2-AS1, CWC25, ZBED11, DSTN, WDR55,
CDC14A, DLEU2, SNX13, NOAZFP, MEMO1, WDR25, SCAND3, PEBP1, ZNF548, MIR4523, DHX32, SNF8, DUSP6, C20orf203, FRG1, RAI14, TUBB6, CUEDC2, PIERCE1, NEK8, MPV17, MAP3K5, HTT, DPH3, GNAZ,
MCM3, GPATCH1, SAP25, JADE1, DYNC1I2, AKIRIN2, BRI3, SNORD22, COX5A, ZSCAN32, DDX11, AGAP3, RRM2B, CCDC57, AVPI1, TPP2, LANCL2, ZNF502, ICAM4, MRPL24, LOC728739, RAD17, NPRL2, DMXL1, ZNF692,
GUSBP11, RGL1, PPP5C, SIGLEC17P, CCT5, MAPK6, TEP1, RNASEH1, ERH, ELK1, HSPB6, LCMT1, RPS13, PGAM1, HPS5, PTOV1, RBM14-RBM4, MIR589, MAPKAP1, ZNF384, ZNF10, MBTD1, MRPS7, CFAP263, RPH3AL,
MVD, MIR4738, S100PBP, LOC399815, PRMT2IP, RPN2, SMIM11, MIR4426, GORAB, CDH24, FAM131A, MLST8, FGFR3, SRRT, MRPL58, PRPF38B, UQCC1, ID1, NOC3L, MFSD8, MRTFA, FAM117A, REST, CLMP, DPH7,
RRAGB, PRORP, ATF5, SLC35E1, FUT6, BRSK1, HBEGF, DENND6A, NCOA6, LOC100507564, ANKRD46, ACAT2, AFTPH, USP37, GAN, CALR, DLG1, GSTZ1, EID1, LINGO1, TMEM114, TFB1M, SPRR2A, ZNF678, IFNAR2,
ZNF594, TIMM10B, XPO6, AHCY, FLJ13224, UVRAG, MRPS17, TRPM1, ZNF45, SPPL2B, MORC2, FECH, GTF3C6, FAABTP, CCR7, CHKB-CPT1B, CDIP1, WIPI2, FAAP24, ZWILCH, GRN, TRPC1, NME6, SEC24B, NEDD8-MDP1,
CD68, VKORC1, ZNF180, SLEAR, ARMC1, EXOC3L1, F2RL1, OTULIN, DYRK1B, ANAPC15, ZNF628, RIC8A, UBE2S, VPS13C, KPNA2, CEP78, ZNF12, OSGIN2, SLC38A6, SEC24B-AS1, WASF1, MYBBP1A, USP30, ME1, DOCK5,
DDX54, AMIGO2, HEXD, SYNCRIP, GMFB, DMAP1, TMEM17, SP8, ZNF584, RPS12, ODAD4, DPY19L1, SDC1, EHD1, ENSA, RABAC1, CPSF4, HOXA1, COMMD8, MISP, BAG4, MIR182, GSE1, STIM1, CENPQ,
IL32, GAA, SLC6A8, MANF, TMEM150A, RBM17, CYCS, STX3, MOB1B, USP20, POLR2J2, ATPAF2, EML3, MRS2, SLC35B4, SHROOM1, JMJD1C, DNAJC10, BMPR1A, CCNB1IP1, CCNA2, EML5, EFEMP2, HSD17B1, PUS3,
JAM3, MGC72080, SERAC1, PRMT1, RPL4, NUMA1, SLAIN2, ANKRD6, TTYH3, WASHC4, TBK1, ECI1, NDC80, MZT2A, MRPL45, WAPL, TMEM192, CLP1, CAGE1, CERT1, RNF10, RAB3IL1, ACTN2, COA7, POMGNT2,
STAT6, CTNNAL1, OLA1, SAMTOR, POGK, TMEM63A, CEP95, GATAD2B, MRPL27, ATP2C1, RPPH1, CBX1, PPA2, TBL1X, HCFC2, VPS37D, CLN6, PDXDC1, BRMS1, NACC2, UBAP2, EDC4, DHDDS, TRIP13, GPR17,
MCRIP1, HAX1, CXorf38, BTG3, POFUT3, UQCC5, CCDC117, BPGM, DNM1L, PTPN4, AQR, WDPCP, PPP1CC, CAPG, TRIM2, KLF10, EARS2, PTCD2, C4orf33, RMP64, TLNRD1
